GO term: regulation of DNA damage response, signal transduction by p53 class mediator
Species: Sus scrofa
Database: Gene Ontology annotations
Description: Any process that modulates the frequency, rate or extent of the cascade of processes induced by the cell cycle regulator phosphoprotein p53, or an equivalent protein, in response to the detection of DNA damage.
Identifier: GO:0043516
Synonyms: regulation of p53 induced by DNA damage response
Parent terms: is a regulation of cellular response to stress; is a regulation of signal transduction by p53 class mediator
Regulates: regulates DNA damage response, signal transduction by p53 class mediator
Child terms with annotated genes: positive regulation of DNA damage response, signal transduction by p53 class mediator (9); negative regulation of DNA damage response, signal transduction by p53 class mediator (11)
Aspect: biological process
Evidence codes: IEA electronic annotation; ISS sequence or structural similarity

Genes annotated directly (3):
- KMT5A (lysine methyltransferase 5A): involved in, IEA
- SMYD2 (SET and MYND domain containing 2): involved in, ISS; IEA
- SOX4 (SRY-box transcription factor 4): involved in, IEA

Further genes annotated to more specific terms (20):
- TWIST1 (twist family bHLH transcription factor 1)
- ZNHIT1 (zinc finger HIT-type containing 1)
- PLA2R1 (phospholipase A2 receptor 1)
- ATR (ATR serine/threonine kinase)
- SNAI1 (snail family transcriptional repressor 1)
- DYRK3 (dual specificity tyrosine phosphorylation regulated kinase 3)
- SPRED2 (sprouty related EVH1 domain containing 2)
- RPL26 (ribosomal protein L26)
- SPRED1 (sprouty related EVH1 domain containing 1)
- EEF1E1 (eukaryotic translation elongation factor 1 epsilon 1)
- SNAI2 (snail family transcriptional repressor 2)
- CD74 (CD74 molecule)
- KDM1A (lysine demethylase 1A)
- ATM (ATM serine/threonine kinase)
- MDM2 (MDM2 proto-oncogene)
- PSMD10 (proteasome 26S subunit, non-ATPase 10)
- MIF (macrophage migration inhibitory factor)
- CD44 (CD44 molecule)
- MARCHF7 (membrane associated ring-CH-type finger 7)
- ACRBP (acrosin binding protein)
